# SMIM45 (small integral membrane protein 45)

Organism: Homo sapiens
Source: LncTarD

Positively regulated targets (1):
- BCL2L1 (BCL2 like 1): Esophageal cancer, ceRNA(miR-342-3p), cell viability(+);apoptosis process(-); PMID 32583748
